Organism: Homo sapiens
Source: Enrichr library DepMap CRISPR GeneDependency CellLines 2023
Set type: genes whose CRISPR knockout reduces the fitness of a cancer cell line
Resource: https://depmap.org/

Genes (348):
MARCHF9, OR7G2, GOT2, NAV1, MTRF1L, GNG3, ZNF106, TNFRSF8, TEKT2, MPV17L2, COASY, CTDNEP1, MYB, SHLD2, HOXC10, WASHC5, AK2, CCDC124, MRPL17, TMED5, ACSL3, CNOT6L, MRPS31, SETDB1, SCG5,
CCDC142, RPP25L, CD3D, PSAT1, PTGES3, DDX19A, EIF3L, ARMC10, PPA2, PTTG1, WARS2, TMEM97, EML4, SSX5, H4C3, MIX23, PFAS, NACA2, NDUFA6, NDUFA5, TSSK6, CKS2, OR4N2, ZFC3H1, ABRAXAS1,
MRPS25, LRP8, EEFSEC, SLC25A1, GLMN, RHBDL1, OR5T2, MRPS18B, RBM10, TPK1, LAMTOR4, NUDT16L1, ATP5MK, MRPS6, GOLGA6D, SRRD, LIG1, C9orf78, SLC2A1, MRPL58, COA5, ADSS2, OR4K1, INTS15, CLK2,
TGFBRAP1, DGCR6, CHKA, COX5B, RHOF, TAF13, OLFML3, RABL2A, UGP2, ASPHD2, GCSH, GPX8, ERAL1, PSTK, HOXC4, GSTM3, AKTIP, IL22RA1, GATAD2A, SLC25A22, COQ5, HESX1, RARS2, EPOP, SDHAF1,
ESCO2, THRAP3, MED19, KMT2B, PCNX3, MYBL2, TUBD1, SLC25A5, CD276, IMPDH2, EDEM2, BIRC2, PYURF, AURKAIP1, VTI1B, MRPL54, CS, NDUFB6, CYC1, NDUFS7, PI4KB, COG6, PNPLA7, CENPX, DEFB129,
NDUFB8, CKAP2, RUNX2, RCC1L, SIGLEC11, TRIM46, TADA2B, LIN9, H4C7, RAB11A, BTRC, NSUN4, STK3, PPCS, TEKT4, KDR, YWHAG, ZNF793, PIGY, NISCH, TFPT, YPEL3, H1-2, RANBP1, SUCLG1,
HSD17B12, CCND3, MICOS10, GART, FAM50A, KISS1, IP6K3, CALCB, REST, DNAJA1, ABL1, INTS10, PIK3CA, PTDSS1, MED7, ASB6, MRE11, MRPL16, PPME1, SEPSECS, EMC4, MRPL51, CNOT11, SVBP, NDUFS3,
CHTOP, COG2, RAC3, DUXA, HEMK2, IPPK, DLST, VPS4A, KRAS, GLRX5, CMIP, CBFB, TLCD1, LEMD3, REEP1, DPH6, LLPH, ECSIT, MZT2A, CUL2, USE1, FLII, TMX1, ATP1B3, ITM2B,
TADA2A, ATP23, MRPS35, MXRA7, TMEM167A, KCNJ9, MT1X, CORO6, TWF1, MIOS, ISCA1, SGCE, MTFP1, PIK3R4, GNAQ, WDTC1, SLFNL1, MSI2, MDM2, SSBP1, NIT2, UQCC1, PITRM1, LARP4, UQCRQ,
MCIDAS, EMC1, H2BC14, PSMF1, COX11, RFK, HOXC13, PDS5A, LRP1B, DNAH2, GTF2A1L, ABHD11, TEPSIN, ZRANB2, CCDC6, RBP3, USP18, RAD54L2, FASTKD5, TADA1, LCTL, H2AC25, SMG8, ASCC3, DROSHA,
H3C7, IDH3A, BCDIN3D, STAMBP, HEXIM1, UQCRB, PRKACG, ATP5MC1, COQ2, SINHCAF, ASPM, EIF4E2, BAZ1B, MEIOC, HNRNPD, SMARCA4, NFKBIE, DOLPP1, CENPF, AARS2, CA12, TKT, NFE2L3, ARHGAP11A, MPHOSPH6,
DNM3, MT2A, ISYNA1, NAMPT, H3C3, SLC39A10, HMGCL, OR6C6, WASHC3, LIG3, SACK1D, ZNF469, ZNF730, NAA30, ARHGAP27, SPICE1, HNRNPA1, SPTSSA, ARL4D, YPEL1, LST1, COX6C, UMPS, TKFC, CFAP263,
GFOD2, RDM1, LRRC37A2, KRTAP4-9, APIP, SHC1, CTXN1, BIRC6, ZFP36L2, OR4C46, USP24, NFE2L2, CCL5, ELOF1, FKBP1A, PCED1B, C2orf68, PAPPA, PARS2, CPNE5, UBE2V1, DNAJC30, UCHL5, SNAP29, HID1,
SPPL2C, GOLGA8R, ULBP2, H3C1, APC, SMS, NPPC, ADAT3, SSH1, ARHGAP45, RHBDF1, DICER1, RBM12, UBE2O, OR4D1, SEPHS2, TXNRD1, UQCC3, TRIM9, PDCD6IP, PTMS, GLRX3, C17orf58

Gene set: CML-T1
